KRBA1 (Homo sapiens): relations recorded in curated interaction databases

KRBA1 interacts with C6orf141 (IntAct/BioGRID) [PMID 28514442, 33961781]; CCL3 (BioGRID) [PMID 33961781]; CDC16 (IntAct/BioGRID) [PMID 28514442, 33961781]; CELA1 (IntAct/BioGRID) [PMID 28514442, 33961781]; CUL3 (BioGRID) [PMID 35563538]; DPP8 (BioGRID) [PMID 33961781]; EFNB1 (BioGRID) [PMID 33961781]; FBLN5 (BioGRID) [PMID 33961781]; FNTB (IntAct/BioGRID) [PMID 32296183]; GSK3A (IntAct/BioGRID) [PMID 20368287]; GSK3B (IntAct/BioGRID) [PMID 20368287]; IFT172 (IntAct/BioGRID) [PMID 28514442, 33961781]; JPH1 (IntAct/BioGRID) [PMID 28514442]; KLHL20 (IntAct/BioGRID) [PMID 26186194, 28514442, 33961781]; KRT38 (BioGRID) [PMID 33961781]; LTBP2 (BioGRID) [PMID 33961781]; MAEA (BioGRID) [PMID 33961781]; P3H1 (IntAct/BioGRID) [PMID 28514442, 33961781]; P3H2 (IntAct/BioGRID) [PMID 28514442, 33961781]; P4HA2 (BioGRID) [PMID 33961781]; PBX2 (IntAct/BioGRID) [PMID 28514442, 33961781]; PLK1 (BioGRID) [PMID 21988832]; PNMA2 (BioGRID) [PMID 33961781]; PPP2R3B (IntAct/BioGRID) [PMID 28514442, 33961781]; PPP4R1L (BioGRID) [PMID 33961781].
KRBA1 interacts with PRMT2 (IntAct/BioGRID) [PMID 26186194, 28514442, 33961781]; RFPL4B (IntAct/BioGRID) [PMID 26186194, 28514442, 33961781]; SHCBP1 (IntAct/BioGRID) [PMID 28514442, 33961781]; SLC16A11 (IntAct) [PMID 28666119]; TBCCD1 (IntAct/BioGRID) [PMID 28514442, 33961781]; TCEAL9 (IntAct/BioGRID) [PMID 28514442, 33961781]; TFPT (BioGRID) [PMID 33961781]; THSD4 (IntAct/BioGRID) [PMID 28514442, 33961781]; TOMM40 (IntAct/BioGRID) [PMID 28514442]; TRIM27 (IntAct/BioGRID) [PMID 28514442, 33961781]; TRIM37 (BioGRID) [PMID 32908313]; TRIM52 (BioGRID) [PMID 33961781]; ZMYND19 (IntAct/BioGRID) [PMID 28514442, 33961781]; ZNF738 (BioGRID) [PMID 33961781]; ZNRD2 (IntAct/BioGRID) [PMID 28514442, 33961781].